ARPP19 (Homo sapiens): relations recorded in curated interaction databases

ARPP19 interacts with APP (IntAct/BioGRID) [PMID 21832049, 32814053]; CCDC85B (HPRD) [PMID 16189514]; CHID1 (BioGRID) [PMID 35831314]; E2F1 (BIND) [PMID 12808131]; ELAVL1 (BioGRID) [PMID 19322201]; IKBKG (IntAct/BioGRID) [PMID 20098747]; KDM3A (BioGRID) [PMID 26344197]; MAPT (IntAct) [PMID 35063084]; MAX (BIND) [PMID 12808131]; ME1 (BioGRID) [PMID 35831314]; MYC (BIND) [PMID 12808131]; NUP153 (BioGRID) [PMID 35831314]; PPP2R1A (BioGRID) [PMID 33961781]; RAD23A (BioGRID) [PMID 19292762]; RC3H1 (BioGRID) [PMID 35831314]; ROBO1 (BioGRID) [PMID 26344197]; SNCA (BioGRID) [PMID 17893145]; SPDYC (IntAct/BioGRID) [PMID 32296183]; TAF1 (BIND) [PMID 12808131]; TP53RK (BioGRID) [PMID 26344197]; TRIM25 (BioGRID) [PMID 29117863]; ZRANB1 (BioGRID) [PMID 35944360].